Organism: Homo sapiens
Source: Human Phenotype Ontology gene annotations

Genes with this phenotype in their diseases (3):
- GPR101 (G protein-coupled receptor 101): Acromegaly (ORPHA:963, occasional)
- MTOR (mechanistic target of rapamycin kinase): Macrocephaly-intellectual disability-neurodevelopmental disorder-small thorax syndrome (ORPHA:457485, very rare)
- AIP (AHR interacting HSP90 co-chaperone): Acromegaly (ORPHA:963, occasional)

Further genes annotated to more specific terms (45):
SEC23B, BUB1B, PIK3CA, POLE, MSH3, PTEN, TGFBR2, MSH2, APC, MUTYH, TRIP13, GDF2, BUB3, POLD1, BMPR1A, PMS1, CHEK2, FLCN, CEP57, GREM1, PDGFRA, EPCAM, TP53, ACVRL1, DICER1,
STK11, KRAS, GNAS, KEAP1, MSH6, NTHL1, ENG, PMS2, PTCH1, CDKN2A, MBD4, MDM2, MLH1, BUB1, RNF43, ALK, CTNNB1, HEPACAM, SMAD4, AXIN2

Phenotype: Intestinal polyp
A discrete abnormal tissue mass that protrudes into the lumen of the intestine and is attached to the intestinal wall either by a stalk, pedunculus, or a broad base.
Identifier: HP:0005266
Synonyms: Intestinal polyps
Parent terms: is a Abnormal intestine morphology; is a Neoplasm of the gastrointestinal tract
Child terms with annotated genes: Hamartomatous polyposis (9); Intestinal polyposis (43)
